# fancg

Organism: Homo sapiens
Source: Harmonizome dataset GeneRIF Biological Term Annotations
Set type: biological term
Association: gene-biological term associations from literature-supported statements describing functions of genes
Measurement: association by literature curation

Fanconi anemia, complementation group G. The Fanconi anemia complementation group (FANC) currently includes FANCA, FANCB, FANCC, FANCD1 (also called BRCA2), FANCD2, FANCE, FANCF, FANCG, FANCI, FANCJ (also called BRIP1), FANCL, FANCM and FANCN (also called PALB2). The previously defined group FANCH is the same as FANCA. Fanconi anemia is a genetically heterogeneous recessive disorder characterized by cytogenetic instability, hypersensitivity to DNA crosslinking agents, increased chromosomal breakage, and defective DNA repair. The members of the Fanconi anemia complementation group do not share sequence similarity; they are related by their assembly into a common nuclear protein complex. This gene encodes the protein for complementation group G. [provided by RefSeq, Jul 2008] (NCBI Entrez Gene Database, 2189)

Genes (9):
FANCD2 ERCC1 SPTAN1 FANCG MIR23A BRCA2 FANCA XRCC3 ERCC4
